Organism: Drosophila melanogaster
Source: Alliance of Genome Resources curated wild-type expression

Genes expressed here (5):
- Gr28b (Gustatory receptor 28b): (adult stage, in situ reporter) PMID:18067151
- smid (smallminded): (adult stage, in situ reporter) PMID:8788252; (adult stage, in situ reporter) PMID:11077417
- sens (senseless): (third instar larval stage, immunohistochemistry) PMID:10975525
- ato (atonal): (third instar larval stage, immunohistochemistry) PMID:9716538; (pupal stage, RNA in situ) PMID:8324823; 2 more
- cato (cousin of atonal): (third instar larval stage, RNA in situ) PMID:10772796

Structure: mesothoracic femoral chordotonal organ
Chordotonal organ of the adult mesothoracic femur. There are three chordotonal organs, located in the ventral chamber near the longitudinal septum. There is one large group, on the ventrolateral side, and two smaller ones in the center of the femur.
Identifier: FBbt:00004380
Parent terms: is a femoral chordotonal organ; part of mesothoracic femur
